# abnormal bone marrow morphology

Organism: Mus musculus
Source: Mouse Genome Informatics, Mammalian Phenotype annotations of single-gene genotypes

any structural anomaly of the soft tissue that fills the cavities of bones

Genes whose perturbation gives this phenotype (41):
- Ank1 (ankyrin 1, erythroid): Ank1<nb>/Ank1<nb>
- Arid4a (AT-rich interaction domain 4A): Arid4a<tm1Alb>/Arid4a<tm1Alb> PMID:18728284
- Atr (ataxia telangiectasia and Rad3 related): Atr<tm1Ofc>/Atr<tm1Ofc> PMID:19620979
- Bbs12 (Bardet-Biedl syndrome 12): Bbs12<tm1.1Vmar>/Bbs12<tm1.1Vmar> PMID:22958920
- Ccne1 (cyclin E1): Ccne1<tm1Clur>/Ccne1<tm1Clur> PMID:18559482
- Cebpe (CCAAT/enhancer binding protein epsilon): Cebpe<tm1Kgx>/Cebpe<tm1Kgx> PMID:9371821
- Chst3 (carbohydrate sulfotransferase 3): Chst3<tm1Tmu>/Chst3<tm1Tmu> PMID:23118208
- Clcn7 (chloride channel, voltage-sensitive 7): Clcn7<tm1.1Teti>/Clcn7<+> PMID:24185277
- Col10a1 (collagen, type X, alpha 1): Col10a1<tm1Bhr>/Col10a1<tm1Bhr> PMID:10811836
- Csf1 (colony stimulating factor 1 (macrophage)): Csf1<op>/Csf1<op> PMID:1262696; Csf1<op>/Csf1<op> PMID:11756160
- Csf1r (colony stimulating factor 1 receptor): Csf1r<tm1Ers>/Csf1r<tm1Ers> PMID:11756160
- Cxcr2 (C-X-C motif chemokine receptor 2): Cxcr2<tm1Mwm>/Cxcr2<tm1Mwm> PMID:8036519
- Dab1 (disabled 1): Dab1<scm-4J>/Dab1<scm-4J>
- Ebf1 (early B cell factor 1): Ebf1<tm1Rug>/Ebf1<tm1Rug> PMID:19130908
- Fgf2 (fibroblast growth factor 2): Fgf2<tm2Doe>/Fgf2<tm2Doe> PMID:19056741
- Flt3 (FMS-like tyrosine kinase 3): Flt3<tm2.1Dosm>/Flt3<+> PMID:24255108; Flt3<tm1.1Dosm>/Flt3<+> PMID:24255108
- Gata1 (GATA binding protein 1): Gata1<tm2Sho>/Gata1<tm2Sho> PMID:11342429; Gata1<tm2Sho>/Y PMID:11342429
- Hspg2 (perlecan (heparan sulfate proteoglycan 2)): Hspg2<tm1Rdgr>/Hspg2<tm1Rdgr> PMID:17213231
- Id1 (inhibitor of DNA binding 1, HLH protein): Id1<tm1Zhu>/Id1<tm1Zhu> PMID:19956687
- Lep (leptin): Lep<ob>/Lep<ob> PMID:22958920
- Mgat5b (mannoside acetylglucosaminyltransferase 5, isoenzyme B): Mgat5b<tm1.1Cfg>/Mgat5b<tm1.1Cfg> PMID:23118208
- Mpig6b (megakaryocyte and platelet inhibitory receptor G6b): Mpig6b<tm1.1Arte>/Mpig6b<tm1.1Arte> PMID:23112346
- Mpl (Mpl proto-oncogene, thrombopoietin receptor): Mpl<em1(IMPC)Ccpcz>/Mpl<em1(IMPC)Ccpcz>
- Ncor2 (nuclear receptor co-repressor 2): Ncor2<tm1Rev>/Ncor2<tm1Rev> PMID:24191050
- Nfkb2 (nuclear factor of kappa light polypeptide gene enhancer in B cells 2, p49/p100): Nfkb2<tm1Brv>/Nfkb2<tm1Brv> PMID:9314550
- Pi16 (peptidase inhibitor 16): Pi16<Gt(OST292194)Lex>/Pi16<Gt(OST292194)Lex>
- Pparg (peroxisome proliferator activated receptor gamma): Pparg<tm1Tka>/Pparg<+> PMID:15067317
- Prkab1 (protein kinase, AMP-activated, beta 1 non-catalytic subunit): Prkab1<tm1b(KOMP)Wtsi>/Prkab1<tm1b(KOMP)Wtsi> PMID:27666489
- Sgpl1 (sphingosine phosphate lyase 1): Sgpl1<Gt(OST58278)Lex>/Sgpl1<Gt(OST58278)Lex> PMID:19119317
- Siah2 (siah E3 ubiquitin protein ligase 2): Siah2<tm1Ddlb>/Siah2<tm1Ddlb> PMID:14645526
- Slc48a1 (solute carrier family 48 (heme transporter), member 1): Slc48a1<em1Ih>/Slc48a1<em1Ih> PMID:31571584
- Spi1 (Spi-1 proto-oncogene): Spi1<tm1.1Dgt>/Spi1<tm1.1Dgt> PMID:15146183
- Spta1 (spectrin alpha, erythrocytic 1): Spta1<sph-ha>/Spta1<sph-ha>
- Src (src proto-oncogene, non-receptor tyrosine kinase): Src<tm1Sor>/Src<tm1Sor> PMID:1997203
- Stim1 (stromal interaction molecule 1): Stim1<Sax>/Stim1<+> PMID:17965774
- Terc (telomerase RNA component): Terc<tm1Rdp>/Terc<tm1Rdp> PMID:24626990
- Tnfsf11 (tumor necrosis factor (ligand) superfamily, member 11): Tnfsf11<tm1Ywc>/Tnfsf11<tm1Ywc> PMID:22836362
- Tns3 (tensin 3): Tns3<Gt(XK294)Byg>/Tns3<Gt(XK294)Byg> PMID:15733665
- Unc13d (unc-13 homolog D): Unc13d<Jinx>/Unc13d<Jinx> PMID:17420270
- Unc93b1 (unc-93 homolog B1, TLR signaling regulator): Unc93b1<tm1.1Kmiy>/Unc93b1<tm1.1Kmiy> PMID:21683627
- Zfp467 (zinc finger protein 467): Zfp467<tm1.1(KOMP)Vlcg>/Zfp467<tm1.1(KOMP)Vlcg> PMID:33359894

Further genes annotated to more specific terms (9):
Bmncr, Nbeal2, Esr2, Zfand2b, Clstn3, Il11, Mir146, Mfap2, Ppard

Identifier: MP:0002397
Parent terms: is a abnormal bone structure
Child terms with annotated genes: myelofibrosis (10); abnormal bone marrow adipose tissue morphology (6)
